Organism: Mus musculus
Source: TFLink, small- and large-scale evidence (part 1 of 4)

Targets (11927):
1110004F10Rik, 1500011B03Rik, 1700001O22Rik, 1700008P02Rik, 1700010I14Rik, 1700018B08Rik, 1700020L13Rik, 1700025B11Rik, 1700056E22Rik, 1700064H15Rik, 1700069L16Rik, 1700109H08Rik, 1810024B03Rik, 1810049J17Rik, 1810062G17Rik, 2010109A12Rik, 2010315B03Rik, 2210016L21Rik, 2310009B15Rik, 2310022A10Rik, 2310033P09Rik, 2310034G01Rik, 2310057M21Rik, 2310061I04Rik, 2410002F23Rik,
2510039O18Rik, 2610021A01Rik, 2700049A03Rik, 2810021J22Rik, 2810408A11Rik, 3110001I22Rik, 3110070M22Rik, 3110082J24Rik, 3300002I08Rik, 4833439L19Rik, 4930444P10Rik, 4930503L19Rik, 4930507D05Rik, 4930519G04Rik, 4930519P11Rik, 4930522L14Rik, 4930523C07Rik, 4930524J08Rik, 4930535I16Rik, 4930550C14Rik, 4930553M12Rik, 4930558K02Rik, 4930564D02Rik, 4931422A03Rik, 4933406P04Rik,
4933408J17Rik, 4933424G06Rik, 4933427D14Rik, 4933430I17Rik, 5730522E02Rik, 6030452D12Rik, 6430548M08Rik, 6430550D23Rik, 6820408C15Rik, 8030441M13Rik, 9130008F23Rik, 9130213A22Rik, 9130230L23Rik, 9430015G10Rik, 9430069I07Rik, 9530068E07Rik, 9830107B12Rik, 9930022D16Rik, A130057D12Rik, A330017A19Rik, A430033K04Rik, A530064D06Rik, A530084C06Rik, A630001G21Rik, A630023A22Rik,
A630076J17Rik, A630095N17Rik, A730061H03Rik, A830005F24Rik, A930002H24Rik, AA474408, AA986860, Aaas, Aacs, Aadacl4fm4, Aagab, Aak1, Aamdc, Aamp, Aar2, Aars1, Aars2, Aarsd1, Aasdh, Aasdhppt, Aatf, Aatk, AB124611, Abat, Abca1,
Abca14, Abca16, Abca17, Abca2, Abca3, Abca4, Abca5, Abca7, Abca9, Abcb1b, Abcb4, Abcb6, Abcb7, Abcb8, Abcb9, Abcc1, Abcc10, Abcc3, Abcc4, Abcc5, Abcc6, Abcd1, Abcd3, Abcd4, Abce1,
Abcf1, Abcf2, Abcf3, Abcg1, Abcg2, Abcg3, Abhd10, Abhd11, Abhd12, Abhd12b, Abhd13, Abhd14a, Abhd14b, Abhd15, Abhd16a, Abhd16b, Abhd17a, Abhd17b, Abhd17c, Abhd18, Abhd2, Abhd3, Abhd4, Abhd5, Abi1,
Abi2, Abi3, Abitram, Abl1, Abl2, Ablim1, Ablim2, Ablim3, Abr, Abra, Abracl, Abraxas1, Abraxas2, Abt1, Abtb1, Abtb3, Acaa1a, Acaa2, Acaca, Acacb, Acad10, Acad11, Acad12, Acad8, Acad9,
Acadl, Acadm, Acads, Acadsb, Acap1, Acap2, Acap3, Acat1, Acat2, Acbd3, Acbd4, Acbd5, Acbd6, Acbd7, Accs, Acd, Ace, Acer2, Acer3, Ache, Acin1, Acly, Acmsd, Aco1, Aco2,
Acot1, Acot11, Acot12, Acot2, Acot7, Acot8, Acox1, Acox3, Acp1, Acp2, Acp5, Acrbp, Acsbg1, Acsf3, Acsl1, Acsl3, Acsl6, Acsm3, Acss2, Acss3, Acta2, Actb, Actg1, Actg2, Actl6a,
Actn1, Actn2, Actn4, Actr10, Actr1b, Actr2, Actr3, Actr3b, Actr5, Actr6, Actr8, Acvr1, Acvr1b, Acvr1c, Acvr2a, Acvrl1, Acy1, Acy3, Acyp1, Ada, Adam10, Adam12, Adam15, Adam17, Adam19,
Adam1a, Adam32, Adam33, Adam8, Adam9, Adamts10, Adamts13, Adamts14, Adamts4, Adamts6, Adamtsl1, Adamtsl2, Adamtsl3, Adamtsl4, Adamtsl5, Adap1, Adar, Adarb1, Adat1, Adat3, Adck1, Adck2, Adck5, Adcy10, Adcy3,
Adcy7, Adcy9, Add1, Add2, Add3, Adgb, Adgra2, Adgre1, Adgre5, Adgrg1, Adgrg5, Adgrg6, Adgrl2, Adh5, Adi1, Adig, Adipoq, Adipor1, Adipor2, Adk, Adnp, Adnp2, Ado, Adora2b, Adora3,
Adpgk, Adprh, Adprhl1, Adprm, Adprs, Adra1a, Adra2b, Adrb1, Adrb2, Adrm1, Adsl, Adss1, Adss2, Adtrp, Aebp2, Aen, Afdn, Aff1, Aff4, Afg1l, Afg2a, Afg3l1, Afg3l2, Afmid, Aftph,
Aga, Agap3, Agbl3, Agbl5, Ager, Agfg1, Agfg2, Aggf1, Agk, Agl, Agmo, Ago1, Ago2, Ago3, Ago4, Agpat1, Agpat2, Agpat3, Agpat4, Agps, Agrn, Agrp, Agtpbp1, Agtrap, Ahctf1,
Ahcy, Ahcyl1, Ahcyl2, Ahdc1, Ahi1, Ahnak, Ahrr, Ahsa1, Ahsa2, AI854703, AI987944, Aicda, Aida, Aif1l, Aifm1, Aifm2, Aig1, Aim2, Aimp1, Aimp2, Aip, Aire, Airim, Ajm1, Ajuba,
Ak1, Ak2, Ak3, Ak4, Ak5, Ak6, Ak8, Ak9, Akain1, Akap1, Akap10, Akap11, Akap13, Akap17b, Akap7, Akap8, Akap8l, Akap9, Akip1, Akirin1, Akirin2, Akna, Aknad1, Akr1a1, Akr1b1,
Akr1b10, Akr1c6, Akr1cl, Akr1e1, Akr7a5, Akt1, Akt1s1, Akt2, Aktip, Alad, Alas1, Alcam, Aldh16a1, Aldh18a1, Aldh1l1, Aldh2, Aldh3a2, Aldh4a1, Aldh5a1, Aldh6a1, Aldh7a1, Aldh9a1, Aldoa, Aldob, Aldoc,
Alg1, Alg10, Alg11, Alg12, Alg13, Alg14, Alg2, Alg3, Alg5, Alg6, Alg8, Alg9, Alkbh1, Alkbh2, Alkbh3, Alkbh4, Alkbh5, Alkbh6, Alkbh7, Alkbh8, Alms1, Alox5, Alox5ap, Alox8, Aloxe3,
Alpk1, Alpk2, Alpl, Als2, Als2cl, Alx3, Alyref, Alyref2, Amacr, Ambra1, Amd1, Amdhd1, Amdhd2, Amer1, Amfr, Amigo1, Amigo2, Amigo3, Ammecr1, Ammecr1l, Amn1, Amotl1, Ampd2, Ampd3, Amz1,
Amz2, Anapc1, Anapc10, Anapc11, Anapc13, Anapc15, Anapc16, Anapc2, Anapc4, Anapc5, Anapc7, Ang, Angel1, Angel2, Angptl3, Ank, Ank1, Ank2, Ank3, Ankfy1, Ankhd1, Ankib1, Ankle1, Ankle2, Ankmy2,
Ankra2, Ankrd10, Ankrd12, Ankrd13a, Ankrd13b, Ankrd13c, Ankrd13d, Ankrd16, Ankrd17, Ankrd2, Ankrd22, Ankrd24, Ankrd26, Ankrd27, Ankrd28, Ankrd29, Ankrd33b, Ankrd35, Ankrd37, Ankrd39, Ankrd40, Ankrd42, Ankrd44, Ankrd45, Ankrd46,
Ankrd48, Ankrd50, Ankrd52, Ankrd54, Ankrd55, Ankrd6, Ankrd60, Ankrd63, Ankrd9, Anks1, Anks3, Ankzf1, Anln, Ano10, Ano3, Ano6, Ano7, Ano8, Anp32a, Anp32e, Antkmt, Antxr1, Antxr2, Anxa1, Anxa11,
Anxa2, Anxa3, Anxa4, Anxa5, Anxa6, Aoc2, Aopep, Aox4, Ap1ar, Ap1b1, Ap1g1, Ap1g2, Ap1m1, Ap1m2, Ap1s1, Ap1s2, Ap1s3, Ap2a1, Ap2a2, Ap2b1, Ap2m1, Ap2s1, Ap3b1, Ap3d1, Ap3m1,
Ap3m2, Ap3s1, Ap3s2, Ap4b1, Ap4e1, Ap4m1, Ap4s1, Ap5b1, Ap5m1, Ap5s1, Ap5z1, Apaf1, Apba1, Apba3, Apbb1, Apbb1ip, Apbb2, Apbb3, Apc, Apc2, Apeh, Apex1, Apex2, Aph1a, Aph1b,
Aph1c, Api5, Apip, Aplf, Aplnr, Aplp1, Aplp2, Apmap, Apob, Apobec1, Apobec3, Apobr, Apod, Apoe, Apoh, Apol7c, Apol8, Apoo, App, Appbp2, Appl1, Appl2, Aptx, Aqp11, Aqp9,
Aqr, Ar, Araf, Arap1, Arap2, Arb2a, Arc, Areg, Arel1, Arf1, Arf2, Arf3, Arf4, Arf5, Arf6, Arfgap1, Arfgap2, Arfgap3, Arfgef1, Arfgef2, Arfip1, Arfip2, Arfrp1, Arg1, Arg2,
Arhgap1, Arhgap10, Arhgap11a, Arhgap12, Arhgap15, Arhgap18, Arhgap19, Arhgap20, Arhgap21, Arhgap22, Arhgap23, Arhgap25, Arhgap26, Arhgap27, Arhgap28, Arhgap29, Arhgap30, Arhgap31, Arhgap32, Arhgap33, Arhgap35, Arhgap39, Arhgap4, Arhgap40, Arhgap45,
Arhgap9, Arhgdia, Arhgdib, Arhgdig, Arhgef1, Arhgef10, Arhgef10l, Arhgef11, Arhgef12, Arhgef15, Arhgef17, Arhgef19, Arhgef2, Arhgef25, Arhgef28, Arhgef37, Arhgef39, Arhgef40, Arhgef5, Arhgef6, Arhgef7, Arid1a, Arid1b, Arid2, Arid3a,
Arid3b, Arid3c, Arid4a, Arid4b, Arid5a, Arih1, Arih2, Ark2n, Arl1, Arl10, Arl11, Arl13b, Arl14ep, Arl15, Arl16, Arl2, Arl2bp, Arl3, Arl4a, Arl4d, Arl5a, Arl5b, Arl5c, Arl6ip1, Arl6ip4,
Arl6ip5, Arl6ip6, Arl8a, Arl8b, Armc1, Armc10, Armc5, Armc6, Armc7, Armc8, Armc9, Armcx1, Armcx5, Armcx6, Armh1, Armh3, Arnt, Arpc1a, Arpc1b, Arpc2, Arpc3, Arpc4, Arpc5, Arpc5l, Arpin,
Arpp19, Arrb1, Arrb2, Arrdc1, Arrdc2, Arrdc3, Arrdc4, Arsa, Arsb, Arsg, Arsk, Art2b, Art3, Artn, Arv1, Arvcf, Arx, Asah1, Asap1, Asap2, Asb1, Asb11, Asb13, Asb15, Asb16,
Asb2, Asb3, Asb6, Asb7, Asb8, Ascc1, Ascc2, Ascc3, Ascl4, Asf1a, Asf1b, Ash1l, Ash2l, Asic3, Asl, Asmt, Asns, Asnsd1, Asph, Asphd1, Aspm, Aspscr1, Asrgl1, Ass1, Aste1,
Astl, Astn1, Asxl1, Asxl2, Atad1, Atad2, Atad2b, Atad3a, Atad5, Atat1, Ate1, Atf1, Atf2, Atf3, Atf4, Atf5, Atf6, Atf6b, Atf7, Atf7ip, Atf7ip2, Atg10, Atg101, Atg12, Atg13,
Atg14, Atg16l1, Atg16l2, Atg2a, Atg2b, Atg3, Atg4a, Atg4b, Atg4c, Atg4d, Atg5, Atg7, Atg9a, Atic, Atl1, Atl2, Atl3, Atm, Atmin, Atn1, Atoh8, Atosa, Atosb, Atox1, Atp10a,
Atp10d, Atp11a, Atp11b, Atp11c, Atp13a1, Atp13a2, Atp13a3, Atp1a1, Atp1a2, Atp1a3, Atp1b1, Atp1b3, Atp23, Atp2a2, Atp2a3, Atp2b1, Atp2b2, Atp2b4, Atp2c1, Atp5f1a, Atp5f1b, Atp5f1c, Atp5f1d, Atp5f1e, Atp5if1,
Atp5mc1, Atp5mc2, Atp5mc3, Atp5me, Atp5mf, Atp5mg, Atp5mj, Atp5mk, Atp5pb, Atp5pd, Atp5pf, Atp5po, Atp6ap1, Atp6ap2, Atp6v0a1, Atp6v0a2, Atp6v0b, Atp6v0c, Atp6v0d1, Atp6v0d2, Atp6v0e, Atp6v1a, Atp6v1b2, Atp6v1c1, Atp6v1c2,
Atp6v1d, Atp6v1f, Atp6v1g1, Atp6v1g2, Atp6v1h, Atp7a, Atp7b, Atp8a1, Atp8b1, Atp8b2, Atp8b3, Atp8b4, Atp9a, Atp9b, Atpaf1, Atpaf2, Atpsckmt, Atr, Atraid, Atrip, Atrn, Atrnl1, Atrx, Atxn1, Atxn1l,
Atxn2, Atxn2l, Atxn3, Atxn7, Atxn7l1, Atxn7l2, Atxn7l3, Atxn7l3b, AU040320, AU041133, Auh, Aunip, Aup1, Aurka, Aurkaip1, Aurkb, Auts2, Aven, Avl9, Avpi1, AW146154, AW554918, Axdnd1, Axin1, Axin2,
Axl, AY074887, Azi2, Azin1, B230217C12Rik, B230307C23Rik, B2m, B3galnt2, B3galt4, B3galt5, B3galt6, B3gat2, B3gat3, B3glct, B3gnt2, B3gnt5, B3gnt6, B430305J03Rik, B4galnt1, B4galnt3, B4galnt4, B4galt1, B4galt3, B4galt4, B4galt5,
B4galt7, B4gat1, B930094E09Rik, B9d1, B9d2, Baalc, Babam1, Babam2, Bacc1, Bach1, Bach2, Bad, Bag1, Bag2, Bag4, Bag5, Bag6, Bahcc1, Baiap2, Baiap2l2, Bak1, Bambi, Banf1, Bank1, Banp,
Bap1, Bard1, Barhl1, Basp1, Batf, Batf2, Batf3, Bax, Baz1a, Baz1b, Baz2a, Baz2b, BB014433, Bbc3, Bbip1, Bbof1, Bbox1, Bbs10, Bbs12, Bbs4, Bbs5, Bbs7, Bbs9, Bbx, BC024978,
BC025920, BC034090, BC035044, BC048679, BC049762, BC106179, Bcap29, Bcap31, Bcar1, Bcar3, Bcas1, Bcas2, Bcas3, Bcat1, Bcat2, Bccip, Bcdin3d, Bckdha, Bckdhb, Bckdk, Bcl10, Bcl11a, Bcl11b, Bcl2, Bcl2a1a,
Bcl2a1b, Bcl2a1c, Bcl2a1d, Bcl2l1, Bcl2l11, Bcl2l12, Bcl2l14, Bcl2l15, Bcl2l2, Bcl3, Bcl6, Bcl6b, Bcl7a, Bcl7b, Bcl7c, Bcl9, Bcl9l, Bclaf1, Bclaf3, Bco1, Bcor, Bcorl1, Bcr, Bcs1l, Bdh1,
Bdh2, Bdp1, Becn1, Bend4, Bend5, Bend6, Best1, Bet1, Bet1l, Bfar, Bfsp1, Bfsp2, Bgn, Bhlhe40, Bhlhe41, Bicc1, Bicd2, Bicdl1, Bin1, Bin2, Bin3, Birc2, Birc3, Birc5, Birc6,
Bivm, Blcap, Blm, Blmh, Blnk, Bloc1s1, Bloc1s3, Bloc1s4, Bloc1s5, Bloc1s6, Bltp1, Bltp3a, Bltp3b, Blvra, Blvrb, Blzf1, Bmal1, Bmf, Bmi1, Bmp2k, Bmp8a, Bmper, Bmpr1a, Bmpr2, Bms1,
Bmyc, Bnc2, Bnip1, Bnip2, Bnip3, Bnip3l, Bod1, Bod1l, Bola1, Bola2, Bola3, Boll, Bop1, Bora, Borcs5, Borcs6, Borcs7, Borcs8, Bpgm, Bphl, Bpi, Bpifa2, Bpifa3, Bpifb4, Bpnt1,
Bpnt2, Bptf, Braf, Brap, Brat1, Brca1, Brca2, Brd1, Brd10, Brd2, Brd3, Brd4, Brd7, Brd8, Brd9, Brdt, Brf1, Brf2, Bri3, Bri3bp, Brip1, Brix1, Brk1, Brme1, Brms1,
Brms1l, Brox, Brpf1, Brpf3, Brsk1, Brwd1, Brwd3, Bscl2, Bsdc1, Bsg, Bspry, Bst1, Bst2, Btaf1, Btbd1, Btbd10, Btbd16, Btbd18, Btbd2, Btbd6, Btbd7, Btbd8, Btbd9, Btc, Btd,
Btf3, Btf3l4, Btg1, Btg2, Btg3, Btk, Btla, Btn2a2, Btrc, Bub1, Bub1b, Bub3, Bud13, Bud23, Bud31, Bysl, Bzw1, Bzw2, C130050O18Rik, C1d, C1galt1, C1galt1c1, C1qa, C1qb, C1qbp,
C1qc, C1qtnf1, C1ra, C1rb, C1rl, C2, C2cd2, C2cd2l, C2cd3, C2cd4c, C2cd5, C3ar1, C5ar2, C730034F03Rik, C8b, C8g, Ca10, Ca11, Ca12, Ca13, Ca4, Ca5a, Ca7, Ca9, Caap1,
Cab39, Cab39l, Cabcoco1, Cabin1, Cables2, Cabp1, Cacfd1, Cachd1, Cacna1a, Cacna1b, Cacna1c, Cacna1g, Cacna1h, Cacna1i, Cacna1s, Cacna2d1, Cacna2d2, Cacnb1, Cacnb2, Cacnb3, Cacng2, Cactin, Cacul1, Cacybp, Cad,
Cadm1, Cadm4, Cage1, Calb1, Calcoco1, Calcrl, Calhm4, Calhm5, Calhm6, Calm1, Calm2, Calm3, Calr, Calr3, Calu, Camk1, Camk1d, Camk1g, Camk2a, Camk2d, Camk2g, Camk2n2, Camkk1, Camkk2, Camkmt,
Caml, Camsap1, Camsap2, Camta1, Camta2, Cand1, Cant1, Canx, Cap1, Capn1, Capn10, Capn15, Capn2, Capn3, Capn5, Capn7, Capns1, Caprin1, Caprin2, Capstert, Capza1, Capza2, Capzb, Card11, Card19,
Card6, Card9, Carf, Carinh, Carm1, Carmil1, Carmil3, Carnmt1, Cars1, Cars2, Casc3, Casd1, Cask, Caskin2, Casp1, Casp12, Casp2, Casp3, Casp4, Casp6, Casp7, Casp8, Casp8ap2, Casp9, Casq2,
Casr, Cass4, Cast, Castor1, Castor2, Casz1, Cat, Catip, Catsper2, Catsperd, Catspere2, Catsperg1, Catsperz, Cav2, Cavin1, Cbarp, Cbfa2t3, Cbfb, Cbl, Cblb, Cblc, Cbll1, Cbln3, Cbr3, Cbr4,
Cbs, Cbx1, Cbx2, Cbx4, Cbx5, Cbx7, Cbx8, Cby1, Cc2d1a, Cc2d1b, Ccar1, Ccar2, Ccdc102a, Ccdc107, Ccdc112, Ccdc116, Ccdc117, Ccdc12, Ccdc122, Ccdc124, Ccdc126, Ccdc127, Ccdc13, Ccdc134, Ccdc136,
Ccdc137, Ccdc138, Ccdc14, Ccdc146, Ccdc148, Ccdc15, Ccdc150, Ccdc157, Ccdc162, Ccdc163, Ccdc166, Ccdc167, Ccdc17, Ccdc170, Ccdc171, Ccdc174, Ccdc18, Ccdc180, Ccdc181, Ccdc186, Ccdc191, Ccdc192, Ccdc196, Ccdc22, Ccdc25,
Ccdc28a, Ccdc3, Ccdc30, Ccdc32, Ccdc33, Ccdc34, Ccdc38, Ccdc40, Ccdc43, Ccdc47, Ccdc50, Ccdc51, Ccdc57, Ccdc59, Ccdc6, Ccdc61, Ccdc62, Ccdc63, Ccdc66, Ccdc69, Ccdc71, Ccdc71l, Ccdc73, Ccdc77, Ccdc80,
Ccdc85a, Ccdc85b, Ccdc85c, Ccdc86, Ccdc87, Ccdc88a, Ccdc88b, Ccdc88c, Ccdc9, Ccdc90b, Ccdc92, Ccdc93, Ccdc97, Ccdc9b, Ccer2, Cchcr1, Ccin, Ccl11, Ccl12, Ccl17, Ccl2, Ccl22, Ccl24, Ccl25, Ccl3,
Ccl4, Ccl5, Ccl6, Ccl8, Ccl9, Ccm2, Ccna2, Ccnb1, Ccnb2, Ccnc, Ccnd1, Ccnd2, Ccnd3, Ccndbp1, Ccne1, Ccne2, Ccnf, Ccng1, Ccng2, Ccnh, Ccni, Ccnj, Ccnk, Ccnl1, Ccnl2,
Ccno, Ccnq, Ccnt1, Ccnt2, Ccny, Ccnyl1, Ccp110, Ccpg1, Ccr1, Ccr10, Ccr2, Ccr3, Ccr4, Ccr5, Ccr6, Ccr7, Ccr8, Ccr9, Ccrl2, Ccs, Ccsap, Ccser1, Ccser2, Cct2, Cct3,
Cct4, Cct5, Cct6b, Cct7, Cct8, Ccz1, Cd14, Cd151, Cd164, Cd180, Cd1d1, Cd2, Cd200l1, Cd200r1, Cd200r1l, Cd207, Cd209a, Cd209c, Cd209d, Cd209e, Cd22, Cd226, Cd244a, Cd24a, Cd274,
Cd276, Cd2ap, Cd2bp2, Cd300a, Cd300c, Cd300lb, Cd300lf, Cd302, Cd320, Cd33, Cd36, Cd37, Cd3e, Cd3g, Cd40, Cd40lg, Cd44, Cd46, Cd47, Cd48, Cd5, Cd52, Cd53, Cd55, Cd6,
Cd63, Cd68, Cd69, Cd70, Cd72, Cd74, Cd80, Cd81, Cd82, Cd83, Cd84, Cd86, Cd8a, Cd8b1, Cd93, Cd96, Cdadc1, Cdan1, Cdc123, Cdc14a, Cdc14b, Cdc16, Cdc20, Cdc20b, Cdc23,
Cdc25a, Cdc25b, Cdc25c, Cdc26, Cdc27, Cdc34, Cdc37, Cdc37l1, Cdc40, Cdc42, Cdc42bpa, Cdc42bpg, Cdc42ep2, Cdc42ep3, Cdc42ep4, Cdc42se1, Cdc42se2, Cdc50a, Cdc5l, Cdc6, Cdc7, Cdc73, Cdca2, Cdca3, Cdca4,
Cdca5, Cdca7, Cdca7l, Cdca8, Cdcp1, Cdcp2, Cdh16, Cdh17, Cdh22, Cdh23, Cdh24, Cdhr2, Cdhr4, Cdhr5, Cdin1, Cdip1, Cdipt, Cdiptos, Cdk1, Cdk10, Cdk11b, Cdk12, Cdk13, Cdk14, Cdk16,
Cdk17, Cdk18, Cdk19, Cdk2, Cdk20, Cdk2ap1, Cdk2ap2, Cdk4, Cdk5, Cdk5r1, Cdk5rap1, Cdk5rap2, Cdk5rap3, Cdk6, Cdk7, Cdk8, Cdk9, Cdkal1, Cdkl2, Cdkl3, Cdkl4, Cdkl5, Cdkn1a, Cdkn1b, Cdkn1c,
Cdkn2a, Cdkn2aip, Cdkn2b, Cdkn2c, Cdkn2d, Cdkn3, Cdnf, Cdon, Cdpf1, Cdr2, Cdr2l, Cds1, Cds2, Cdt1, Cdv3, Cdyl, Cdyl2, Ceacam20, Cebpa, Cebpb, Cebpd, Cebpg, Cebpz, Cebpzos, Cecr2,
Cel, Cela3a, Celf1, Celf2, Celf5, Celf6, Celsr1, Celsr2, Cemip, Cemip2, Cenatac, Cenpa, Cenpb, Cenpe, Cenpf, Cenph, Cenpk, Cenpl, Cenpn, Cenpo, Cenpp, Cenps, Cenpt, Cenpu, Cenpv,
Cenpw, Cenpx, Cep104, Cep112, Cep120, Cep126, Cep128, Cep135, Cep152, Cep162, Cep170, Cep170b, Cep19, Cep192, Cep20, Cep250, Cep290, Cep295, Cep295nl, Cep350, Cep41, Cep44, Cep55, Cep57, Cep57l1,
Cep63, Cep68, Cep70, Cep76, Cep78, Cep83, Cep85, Cep85l, Cep89, Cep95, Cep97, Cept1, Cercam, Cerk, Cerkl, Cers2, Cers4, Cers5, Cers6, Cert1, Ces1d, Ces2c, Cetn3, Cetn4, Cfap119,
Cfap126, Cfap157, Cfap184, Cfap20, Cfap206, Cfap210, Cfap221, Cfap251, Cfap298, Cfap299, Cfap300, Cfap36, Cfap410, Cfap45, Cfap46, Cfap52, Cfap53, Cfap54, Cfap57, Cfap61, Cfap74, Cfap77, Cfap97, Cfap97d1, Cfdp1,
Cfh, Cfhr2, Cfi, Cfl1, Cflar, Cfp, Cgas, Cggbp1, Cgn, Cgref1, Cgrrf1, Chac1, Chac2, Chaf1a, Chaf1b, Champ1, Chchd1, Chchd10, Chchd2, Chchd2l2, Chchd3, Chchd4, Chchd5, Chchd6, Chchd7,
Chd1l, Chd2, Chd3, Chd4, Chd6, Chd7, Chd8, Chd9, Chdh, Chek1, Chek2, Cherp, Chfr, Chia1, Chic2, Chid1, Chil4, Chil5, Chil6, Chit1, Chka, Chkb, Chm, Chmp1a, Chmp1b2,
Chmp2a, Chmp2b, Chmp3, Chmp4b, Chmp5, Chmp6, Chmp7, Chn1, Chordc1, Chp1, Chpf2, Chpt1, Chrd, Chrdl1, Chrna7, Chrna9, Chrnb1, Chrnb2, Chrnb4, Chst10, Chst11, Chst12, Chst15, Chst2, Chst9,
Chsy1, Chtf18, Chtf8, Chtop, Chuk, Churc1, Ciao1, Ciao2a, Ciao2b, Ciao3, Ciapin1, Ciart, Cib1, Cib3, Cibar1, Cic, Cidea, Ciita, Cilk1, Cilp2, Cimap3, Cimip2a, Cimip3, Cimip5, Cinp,
Cip2a, Cipc, Cirbp, Cirsr, Cisd1, Cisd2, Cisd3, Cish, Cit, Cited1, Cited2, Cited4, Ciz1, Ckap2, Ckap2l, Ckap5, Ckmt1, Cks1b, Cks2, Clasp1, Clasrp, Clba1, Clca1, Clca2, Clcc1,
Clcn2, Clcn3, Clcn4, Clcn5, Clcn6, Clcn7, Cldn1, Cldn10, Cldn12, Cldn13, Cldn14, Cldn18, Cldn23, Cldn7, Cldn8, Cldnd1, Cldnd2, Clec12a, Clec16a, Clec1b, Clec2d, Clec2h, Clec2l, Clec3b, Clec4a1,
Clec4a2, Clec4a3, Clec4a4, Clec4b1, Clec4b2, Clec4d, Clec4e, Clec4g, Clec4n, Clec5a, Clec7a, Clec9a, Clgn, Clhc1, Clic4, Clint1, Clip2, Clip3, Clk1, Clk2, Clk4, Clmp, Cln3, Cln5, Cln6,
Cln8, Clnk, Clns1a, Clock, Clp1, Clpb, Clpp, Clptm1, Clptm1l, Clpx, Clspn, Clstn1, Clta, Cltb, Cltc, Clu, Cluh, Clybl, Cmah, Cmas, Cmbl, Cmc1, Cmc2, Cmip, Cmpk1,
Cmpk2, Cmss1, Cmtm2a, Cmtm6, Cmtm7, Cmtm8, Cmtr1, Cmtr2, Cmya5, Cnbd2, Cnbp, Cndp2, Cnep1r1, Cngb1, Cnih1, Cnih3, Cnih4, Cnksr1, Cnksr3, Cnn3, Cnnm2, Cnnm3, Cnnm4, Cnot1, Cnot10,
Cnot11, Cnot12, Cnot2, Cnot3, Cnot4, Cnot6, Cnot6l, Cnot7, Cnot8, Cnot9, Cnp, Cnppd1, Cnpy2, Cnpy3, Cnpy4, Cnr1, Cnr2, Cnst, Cntd1, Cntf, Cntln, Cntn4, Cntnap1, Cntnap5c, Cntrl,
Cntrob, Coa3, Coa4, Coa5, Coa6, Coa7, Coa8, Coasy, Cobll1, Cog1, Cog2, Cog3, Cog4, Cog5, Cog6, Cog7, Cog8, Col15a1, Col17a1, Col1a1, Col23a1, Col27a1, Col28a1, Col3a1, Col5a1,
Col5a3, Col6a2, Col9a3, Colgalt1, Commd1, Commd10, Commd1b, Commd2, Commd3, Commd4, Commd5, Commd6, Commd7, Commd8, Commd9, Comt, Comtd1, Cop1, Copa, Copb1, Copb2, Cope, Copg1, Copg2, Cops2,
Cops3, Cops4, Cops5, Cops6, Cops7a, Cops7b, Cops8, Cops9, Copz1, Copz2, Coq10b, Coq2, Coq3, Coq4, Coq5, Coq6, Coq7, Coq8a, Coq8b, Coq9, Coro1a, Coro1b, Coro1c, Coro2a, Coro2b,
Coro6, Coro7, Cotl1, Cox10, Cox11, Cox14, Cox15, Cox16, Cox17, Cox18, Cox19, Cox20, Cox4i1, Cox4i2, Cox5a, Cox5b, Cox5b-ps, Cox6a1, Cox6b1, Cox6c, Cox7a2, Cox7a2l, Cox7b, Cox7c, Cox8a,
Coxfa4, Coxfa4l3, Cp, Cpa2, Cpap, Cpb1, Cpeb1, Cpeb2, Cpeb3, Cpeb4, Cped1, Cplane1, Cplane2, Cplx3, Cpm, Cpn2, Cpne1, Cpne2, Cpne3, Cpne6, Cpne7, Cpne9, Cpped1, Cpq, Cpsf1,
Cpsf2, Cpsf3, Cpsf4, Cpsf4l, Cpsf6, Cpsf7, Cpt1a, Cpt1c, Cpt2, Cptp, Cr1l, Cr2, Crabp2, Cracr2b, Cradd, Cramp1, Crat, Crb3, Crbn, Crcp, Creb1, Creb3, Creb3l2, Creb3l4, Creb5,
Crebl2, Crebrf, Crebzf, Creg2, Creld1, Creld2, Crem, Crh, Crim1, Crip1, Cript, Crispld2, Crk, Crkl, Crlf1, Crlf2, Crlf3, Crls1, Crmp1, Crnkl1, Crnn, Crocc, Crot, Crtap, Crtc1,
Crtc2, Crtc3, Cry1, Cry2, Cryab, Crybg1, Crybg2, Crybg3, Crygn, Cryl1, Cryz, Cryzl1, Cryzl2, Cs, Csde1, Cse1l, Csf1, Csf2, Csf2ra, Csf2rb, Csf2rb2, Csgalnact1, Csgalnact2, Csk, Csn1s1,
Csn1s2a, Csn1s2b, Csn2, Csn3, Csnk1a1, Csnk1d, Csnk1g1, Csnk1g2, Csnk1g3, Csnk2a1, Csnk2a2, Csnk2a2ip, Csnk2b, Cspp1, Csrnp1, Csrnp2, Csrnp3, Csrp1, Csrp2, Cst3, Cst5, Cst7, Csta2, Cstad, Cstb,
Cstdc2, Cstdc4, Cstf2, Cstf2t, Cstf3, Ctbp1, Ctbp2, Ctbs, Ctc1, Ctcf, Ctdnep1, Ctdp1, Ctdsp1, Ctdsp2, Ctdspl, Ctdspl2, Cth, Ctla2a, Ctla2b, Ctla4, Ctnna1, Ctnna2, Ctnna3, Ctnnal1, Ctnnb1,
Ctnnbl1, Ctnnd1, Ctns, Ctps1, Ctps2, Ctr9, Ctrc, Ctsa, Ctsb, Ctsc, Ctsd, Ctse, Ctsh, Ctsk, Ctsl, Ctss, Ctsw, Ctsz, Cttn, Ctu1, Ctu2, Ctxnd1, Cubn, Cuedc1, Cuedc2,
Cul1, Cul2, Cul3, Cul4a, Cul4b, Cul5, Cul7, Cul9, Cuta, Cutc, Cux1, Cux2, Cwc15, Cwc22, Cwc25, Cwc27, Cwf19l2, Cx3cl1, Cx3cr1, Cxcl10, Cxcl11, Cxcl13, Cxcl2, Cxcl9, Cxcr3,
Cxcr4, Cxcr5, Cxxc1, Cxxc4, Cyb561, Cyb561a3, Cyb561d1, Cyb561d2, Cyb5a, Cyb5b, Cyb5d1, Cyb5d2, Cyb5r1, Cyb5r3, Cyb5r4, Cyb5rl, Cyba, Cybb, Cybc1, Cyc1, Cycs, Cyfip1, Cyfip2, Cyhr1, Cyld,
Cyp1b1, Cyp20a1, Cyp27a1, Cyp2c23, Cyp2d10, Cyp2d22, Cyp2j8, Cyp2r1, Cyp2s1, Cyp2u1, Cyp39a1, Cyp3a25, Cyp4b1, Cyp4f13, Cyp4f15, Cyp4f16, Cyp4f17, Cyp4v3, Cyp51, Cyren, Cyria, Cyrib, Cysltr2, Cysrt1, Cystm1,
Cyth1, Cyth2, Cyth3, Cyth4, Cytip, Czib, D130043K22Rik, D130052B06Rik, D16Ertd472e, D17H6S53E, D2hgdh, D3Ertd751e, D5Ertd579e, D630036H23Rik, D630039A03Rik, D630044L22Rik, D630045J12Rik, D8Ertd738e, D930020B18Rik, D930048N14Rik, Daam1, Dab2, Dab2ip, Dact3, Dad1,
Dag1, Dagla, Daglb, Dalrd3, Dap, Dap3, Dapk1, Dapk2, Dapk3, Dapp1, Dars1, Dars2, Daxx, Dazap1, Dazap2, Dbf4, Dbi, Dbil5, Dbn1, Dbndd2, Dbnl, Dbp, Dbr1, Dbt, Dcaf1,
Dcaf10, Dcaf11, Dcaf12, Dcaf13, Dcaf15, Dcaf17, Dcaf5, Dcaf6, Dcaf8, Dcakd, Dcbld1, Dcbld2, Dcdc2a, Dcdc2c, Dck, Dclk1, Dclk2, Dclre1a, Dclre1b, Dclre1c, Dcp1a, Dcp1b, Dcp2, Dcph1, Dcps,
Dcstamp, Dctd, Dctn1, Dctn2, Dctn3, Dctn4, Dctn5, Dctn6, Dctpp1, Dcun1d1, Dcun1d2, Dcun1d3, Dcun1d4, Dcun1d5, Dcxr, Dda1, Ddah1, Ddah2, Ddb1, Ddb2, Ddc, Ddhd1, Ddhd2, Ddi2, Ddias,
Ddit3, Ddit4, Ddn, Ddost, Ddr1, Ddrgk1, Ddt, Ddx1, Ddx10, Ddx11, Ddx17, Ddx18, Ddx19a, Ddx19b, Ddx20, Ddx21, Ddx23, Ddx24, Ddx25, Ddx27, Ddx28, Ddx31, Ddx39a, Ddx39b, Ddx3x,
Ddx41, Ddx42, Ddx46, Ddx47, Ddx49, Ddx50, Ddx51, Ddx52, Ddx54, Ddx55, Ddx56, Ddx59, Ddx6, Ddx60, Deaf1, Decr2, Dedd, Dedd2, Def6, Def8, Defb19, Defb36, Defb42, Defb48, Defb52,
Degs1, Dek, Dele1, Dennd10, Dennd11, Dennd1a, Dennd1b, Dennd1c, Dennd2c, Dennd2d, Dennd3, Dennd4a, Dennd4b, Dennd4c, Dennd5a, Dennd6a, Dennd6b, Denr, Depdc1b, Depdc5, Depdc7, Dera, Derl1, Derl2, Derl3,
Derpc, Desi1, Desi2, Det1, Dexi, Dffa, Dffb, Dgat1, Dgat2, Dgcr2, Dgcr6, Dgcr8, Dgka, Dgkd, Dgkg, Dgkh, Dgkq, Dgkz, Dglucy, Dguok, Dhcr24, Dhcr7, Dhdds, Dhfr, Dhodh,
Dhps, Dhrs1, Dhrs11, Dhrs13, Dhrs4, Dhrs7, Dhrs7b, Dhrs9, Dhx15, Dhx16, Dhx29, Dhx30, Dhx32, Dhx33, Dhx34, Dhx35, Dhx36, Dhx37, Dhx38, Dhx40, Dhx58, Dhx8, Dhx9, Diablo, Diaph1,
Diaph3, Dicer1, Dido1, Dimt1, Dio2, Dip2a, Dip2b, Dip2c, Dipk1a, Dipk1b, Dipk2a, Dis3, Dis3l, Dis3l2, Disc1, Disp1, Disp2, Dixdc1, Dkc1, Dkkl1, Dlc1, Dld, Dlec1, Dleu7, Dlg1,
Dlg4, Dlg5, Dlgap1, Dlgap2, Dlgap3, Dlgap4, Dlgap5, Dlk2, Dll1, Dll3, Dlst, Dlx1, Dlx6, Dmac1, Dmac2, Dmac2l, Dmap1, Dmpk, Dmrtb1, Dmtf1, Dmtn, Dmwd, Dmxl1, Dmxl2, Dna2,
Dnaaf1, Dnaaf10, Dnaaf19, Dnaaf4, Dnaaf5, Dnaaf8, Dnah1, Dnah14, Dnah17, Dnah2, Dnah5, Dnah7a, Dnah8, Dnah9, Dnai1, Dnai3, Dnai4, Dnaja1, Dnaja2, Dnaja3, Dnaja4, Dnajb1, Dnajb11, Dnajb12, Dnajb14,
Dnajb2, Dnajb3, Dnajb4, Dnajb5, Dnajb6, Dnajb9, Dnajc1, Dnajc10, Dnajc11, Dnajc13, Dnajc14, Dnajc16, Dnajc17, Dnajc18, Dnajc19, Dnajc2, Dnajc21, Dnajc24, Dnajc25, Dnajc27, Dnajc28, Dnajc3, Dnajc30, Dnajc4, Dnajc5,
Dnajc5g, Dnajc7, Dnajc8, Dnajc9, Dnal1, Dnal4, Dnali1, Dnase1l1, Dnase1l3, Dnase2a, Dnhd1, Dnlz, Dnm1, Dnm1l, Dnm2, Dnm3, Dnmt1, Dnmt3a, Dnmt3b, Dnmt3l, Dnpep, Dnttip1, Dnttip2, Doc2b, Dock10,
Dock2, Dock3, Dock4, Dock5, Dock6, Dock7, Dock8, Dock9, Dohh, Dok1, Dok2, Dok4, Dolk, Donson, Dop1a, Dop1b, Dot1l, Dpagt1, Dpcd, Dpep2, Dpf1, Dpf2, Dpf3, Dph1, Dph2,
Dph3, Dph5, Dph6, Dph7, Dpm1, Dpm2, Dpm3, Dpp3, Dpp7, Dpp8, Dpp9, Dppa1, Dpy19l1, Dpy19l3, Dpy19l4, Dpy30, Dpysl2, Dpysl5, Dr1, Dram1, Dram2, Drap1, Drc1, Drc10, Drc12,
Drc3, Drc4, Drc8, Drg1, Drg2, Drosha, Dscc1, Dsel, Dsn1, Dst, Dstn, Dstyk, Dtd1, Dtd2, Dthd1, Dtl, Dtnb, Dtnbp1, Dtwd1, Dtwd2, Dtx2, Dtx3, Dtx3l, Dtx4, Dtymk,
Dus1l, Dus2, Dus3l, Dus4l, Dusp1, Dusp10, Dusp11, Dusp12, Dusp13, Dusp14, Dusp16, Dusp18, Dusp19, Dusp2, Dusp22, Dusp23, Dusp26, Dusp28, Dusp3, Dusp4, Dusp5, Dusp6, Dusp7, Dusp8, Dut,
Dux, Dvl1, Dvl2, Dvl3, Dxo, Dydc2, Dym, Dync1h1, Dync1i2, Dync1li1, Dync1li2, Dync2h1, Dync2i1, Dynll1, Dynll2, Dynlrb1, Dynlrb2, Dynlt1, Dynlt2b, Dynlt4, Dynlt5, Dyrk1a, Dyrk1b, Dyrk3, Dytn,
Dzank1, Dzip1, Dzip3, E030030I06Rik, E130114P18Rik, E2f1, E2f2, E2f3, E2f4, E2f6, E2f7, E2f8, E4f1, Eaf2, Eapp, Ear14, Ears2, Ebag9, Ebf4, Ebi3, Ebna1bp2, Ebp, Ebpl, Ecd, Ece1,
Ece2, Ech1, Echdc1, Echdc3, Echs1, Eci1, Eci2, Ecm1, Ecpas, Ecrg4, Ecsit, Ect2, Ect2l, Edc3, Edc4, Edem1, Edem2, Edem3, Edf1, Edil3, Edn1, Ednrb, Edrf1, Eea1, Eed

Transcription factor: Stat5b (signal transducer and activator of transcription 5B)
